# CSNK1A1 (casein kinase 1 alpha 1)

Organism: Homo sapiens
Source: KEA3, PhosphoSitePlus 2021 library
Content: substrates from PhosphoSitePlus

Substrates (57):
- AGO2 (argonaute RISC catalytic component 2)
- APC (APC regulator of Wnt signaling pathway)
- ATF1 (activating transcription factor 1)
- BACE1 (beta-secretase 1)
- BHLHE40 (basic helix-loop-helix family member e40)
- CARD11 (caspase recruitment domain family member 11)
- CDC25A (cell division cycle 25A)
- CDH1 (cadherin 1)
- CDK5 (cyclin dependent kinase 5)
- CREB1 (cAMP responsive element binding protein 1)
- CTNNB1 (catenin beta 1)
- CTNND1 (catenin delta 1)
- CTPS2 (CTP synthase 2)
- DEPTOR (DEP domain containing MTOR interacting protein)
- ECE1 (endothelin converting enzyme 1)
- EIF6 (eukaryotic translation initiation factor 6)
- ERG (ETS transcription factor ERG)
- FADD (Fas associated via death domain)
- FOXG1 (forkhead box G1)
- FOXO1 (forkhead box O1)
- FOXO4 (forkhead box O4)
- GJA1 (gap junction protein alpha 1)
- HNRNPC (heterogeneous nuclear ribonucleoprotein C)
- HSP90AA1 (heat shock protein 90 alpha family class A member 1)
- HSP90AB1 (heat shock protein 90 alpha family class B member 1)
- HSPA1B (heat shock protein family A (Hsp70) member 1B)
- IFNAR1 (interferon alpha and beta receptor subunit 1)
- JADE1 (jade family PHD finger 1)
- KCNIP3 (potassium voltage-gated channel interacting protein 3)
- KDM1A (lysine demethylase 1A)
- LGALS3 (galectin 3)
- LRP6 (LDL receptor related protein 6)
- MALT1 (MALT1 paracaspase)
- MDM4 (MDM4 regulator of p53)
- MYC (MYC proto-oncogene, bHLH transcription factor)
- NFAT5 (nuclear factor of activated T cells 5)
- NFATC3 (nuclear factor of activated T cells 3)
- OSBP2 (oxysterol binding protein 2)
- PHLPP1 (PH domain and leucine rich repeat protein phosphatase 1)
- PRKN (parkin RBR E3 ubiquitin protein ligase)
- RAPGEF2 (Rap guanine nucleotide exchange factor 2)
- RELA (RELA proto-oncogene, NF-kB subunit)
- RHOB (ras homolog family member B)
- SLC4A1 (solute carrier family 4 member 1 (Diego blood group))
- SNCA (synuclein alpha)
- SQSTM1 (sequestosome 1)
- SRPK2 (SRSF protein kinase 2)
- TARDBP (TAR DNA binding protein)
- TIAM1 (TIAM Rac1 associated GEF 1)
- TP53 (tumor protein p53)
- TUT1 (terminal uridylyl transferase 1, U6 snRNA-specific)
- UVRAG (UV radiation resistance associated)
- VHL (von Hippel-Lindau tumor suppressor)
- YBX1 (Y-box binding protein 1)
- YWHAQ (tyrosine 3-monooxygenase/tryptophan 5-monooxygenase activation protein theta)
- YWHAZ (tyrosine 3-monooxygenase/tryptophan 5-monooxygenase activation protein zeta)
- ZRANB1 (zinc finger RANBP2-type containing 1)
